epithelial-mesenchymal cell signaling (GO:0060684)
Mus musculus, miEAA, GO Annotations indirect mature

microRNAs (25):
- mmu-miR-466j
- mmu-miR-410-3p
- mmu-miR-669o-3p
- mmu-miR-344d-3p
- mmu-miR-425-5p
- mmu-miR-466h-5p
- mmu-miR-326-3p
- mmu-miR-466l-5p
- mmu-miR-669m-5p
- mmu-miR-466k
- mmu-miR-106b-5p
- mmu-miR-669a-3-3p
- mmu-miR-344e-3p
- mmu-miR-466n-5p
- mmu-miR-324-5p
- mmu-miR-466i-5p
- mmu-miR-125b-5p
- mmu-miR-1912-3p
- mmu-miR-669a-3p
- mmu-miR-466m-5p
- mmu-miR-210-3p
- mmu-miR-20a-5p
- mmu-miR-126a-5p
- mmu-miR-466d-5p
- mmu-miR-17-5p
